Systemic lupus erythematosus
Homo sapiens, Orphanet rare diseases and associated genes

Identifier: ORPHA:536
Parent terms: is a Systemic vasculitis associated with glomerulopathy; is a Thrombotic microangiopathy; is a Systemic autoimmune disease

Associated genes (30):
- HLA-DRB1 (major histocompatibility complex, class II, DR beta 1): major susceptibility factor, PMID:22654485 PMID:19838195 PMID:23917156
- C4B (complement C4B (Chido/Rodgers blood group)): major susceptibility factor, PMID:3265961 PMID:22654485 PMID:23914156
- DNASE1 (deoxyribonuclease 1): major susceptibility factor, PMID:11479590
- TNFSF4 (TNF superfamily member 4): major susceptibility factor, PMID:24091983 PMID:22850862 PMID:22820624
- PDCD1 (programmed cell death 1): major susceptibility factor, PMID:12402038
- TNIP1 (TNFAIP3 interacting protein 1): major susceptibility factor, PMID:23917156 PMID:23858047 PMID:22833143
- STAT4 (signal transducer and activator of transcription 4): major susceptibility factor, PMID:17804842 PMID:23943494 PMID:22654485
- PXK (PX domain containing serine/threonine kinase like): major susceptibility factor, PMID:22592861
- IGHG1 (immunoglobulin heavy constant gamma 1 (G1m marker)): modifying germline mutation, PMID:30287618
- C4A (complement C4A (Chido/Rodgers blood group)): major susceptibility factor, PMID:22654485 PMID:23914156 PMID:10092831
- TREX1 (three prime repair exonuclease 1): major susceptibility factor, PMID:17660818 PMID:23732569
- CR2 (complement C3d receptor 2): major susceptibility factor, PMID:17360460 PMID:22673213
- ITGAM (integrin subunit alpha M): major susceptibility factor, PMID:19286673 PMID:23917156 PMID:23943494
- BLK (BLK proto-oncogene, Src family tyrosine kinase): major susceptibility factor, PMID:22696686 PMID:22654485 PMID:24091983
- FCGR3B (Fc gamma receptor IIIb): major susceptibility factor, PMID:23917156 PMID:21296850 PMID:20442749
- PTPN22 (protein tyrosine phosphatase non-receptor type 22): major susceptibility factor, PMID:15273934 PMID:19838195 PMID:23966601
- TNFAIP3 (TNF alpha induced protein 3): major susceptibility factor, PMID:23943494 PMID:21336280 PMID:20617138
- IRAK1 (interleukin 1 receptor associated kinase 1): major susceptibility factor, PMID:23435933 PMID:22904263 PMID:18050247
- IRF5 (interferon regulatory factor 5): major susceptibility factor, PMID:15657875 PMID:23943494 PMID:23917156
- UBE2L3 (ubiquitin conjugating enzyme E2 L3): major susceptibility factor, PMID:23917156 PMID:22045845 PMID:22476155
- CTLA4 (cytotoxic T-lymphocyte associated protein 4): major susceptibility factor, PMID:23922195
- FCGR2B (Fc gamma receptor IIb): major susceptibility factor, PMID:23943494 PMID:12115230 PMID:20385827
- JAZF1 (JAZF zinc finger 1): major susceptibility factor, PMID:19838195
- BANK1 (B cell scaffold protein with ankyrin repeats 1): major susceptibility factor, PMID:22039224 PMID:21978998 PMID:21900951
- ETS1 (ETS proto-oncogene 1, transcription factor): major susceptibility factor, PMID:23236436 PMID:22087647
- MECP2 (methyl-CpG binding protein 2): major susceptibility factor, PMID:23857988 PMID:23428850 PMID:22904263
- SPP1 (secreted phosphoprotein 1): major susceptibility factor, PMID:19440199 PMID:11933203 PMID:24023622
- IL10 (interleukin 10): major susceptibility factor, PMID:23936042 PMID:22654485 PMID:19838195
- KIAA0319L (KIAA0319 like): major susceptibility factor, PMID:23740937
- TLR7 (toll like receptor 7): disease-causing germline mutation(s), PMID:35477763
